# DNA replication preinitiation complex

Organism: Homo sapiens
Source: Gene Ontology annotations
Aspect: cellular component
Evidence codes: IBA biological aspect of ancestor

A protein-DNA complex assembled at eukaryotic DNA replication origins immediately prior to the initiation of DNA replication. The preinitiation complex is formed by the assembly of additional proteins onto an existing prereplicative complex. In budding yeast, the additional proteins might include Cdc45p, Sld2p, Sld3p, Dpb11p, DNA polymerases, and others; in fission yeast the GINS complex is present.

Genes annotated directly (2):
- CDC45 (cell division cycle 45): part of, IBA
- ORC3 (origin recognition complex subunit 3): part of, IBA

Further genes annotated to more specific terms (11):
GINS1, GINS2, GINS3, GINS4, MCM2, MCM3, MCM4, MCM5, MCM6, MCM7, SLC5A8

Identifier: GO:0031261
Synonyms: pre-IC
Parent terms: is a protein-DNA complex; is a nuclear protein-containing complex; part of nucleoplasm
Child terms with annotated genes: GINS complex (5); CMG complex (11)
